GO0016337 cell cell adhesion
Homo sapiens, miEAA, miRWalk GO mature

microRNAs (119):
hsa-miR-106b-5p, hsa-miR-124-3p, hsa-miR-148a-3p, hsa-miR-451a, hsa-miR-29a-3p, hsa-miR-330-3p, hsa-miR-877-3p, hsa-miR-1-3p, hsa-let-7e-5p, hsa-miR-99b-3p, hsa-miR-133b, hsa-miR-101-3p, hsa-miR-520c-3p, hsa-miR-181d-5p, hsa-miR-24-3p, hsa-miR-1296-5p, hsa-miR-7-5p, hsa-miR-15a-5p, hsa-miR-221-3p, hsa-miR-138-5p, hsa-miR-155-5p, hsa-miR-27a-3p, hsa-miR-708-5p, hsa-miR-9-5p, hsa-miR-30b-5p,
hsa-miR-203a-3p, hsa-miR-125b-5p, hsa-miR-216a-5p, hsa-miR-128-3p, hsa-miR-608, hsa-miR-331-3p, hsa-miR-17-5p, hsa-miR-20a-5p, hsa-miR-98-5p, hsa-miR-133a-3p, hsa-miR-195-5p, hsa-miR-30c-5p, hsa-miR-222-3p, hsa-miR-103a-3p, hsa-miR-335-5p, hsa-miR-186-5p, hsa-miR-1229-3p, hsa-miR-149-5p, hsa-miR-15b-5p, hsa-miR-301b-3p, hsa-miR-200b-3p, hsa-mir-520c, hsa-miR-26b-5p, hsa-miR-449a, hsa-miR-34b-5p,
hsa-miR-93-3p, hsa-miR-373-3p, hsa-miR-766-3p, hsa-miR-183-5p, hsa-miR-661, hsa-miR-16-5p, hsa-miR-615-3p, hsa-miR-125a-5p, hsa-miR-324-5p, hsa-miR-744-5p, hsa-miR-29c-3p, hsa-miR-484, hsa-miR-153-3p, hsa-miR-363-3p, hsa-miR-214-3p, hsa-miR-96-5p, hsa-let-7b-5p, hsa-miR-24-2-5p, hsa-miR-1301-3p, hsa-mir-328, hsa-miR-200c-3p, hsa-miR-320a-3p, hsa-miR-92a-3p, hsa-miR-3928-3p, hsa-miR-328-3p,
hsa-miR-141-3p, hsa-miR-181a-5p, hsa-miR-210-3p, hsa-miR-1226-3p, hsa-miR-21-5p, hsa-miR-193b-3p, hsa-let-7a-5p, hsa-miR-215-5p, hsa-miR-296-3p, hsa-miR-375-3p, hsa-miR-200a-3p, hsa-miR-10b-5p, hsa-miR-143-3p, hsa-miR-34a-5p, hsa-miR-148b-3p, hsa-miR-30a-5p, hsa-miR-296-5p, hsa-miR-365a-3p, hsa-miR-136-5p, hsa-miR-30a-3p, hsa-miR-10a-5p, hsa-miR-324-3p, hsa-miR-32-5p, hsa-miR-29b-3p, hsa-miR-532-3p,
hsa-miR-182-5p, hsa-miR-25-3p, hsa-miR-542-5p, hsa-miR-378a-3p, hsa-miR-146a-5p, hsa-miR-93-5p, hsa-miR-126-3p, hsa-miR-192-5p, hsa-miR-630, hsa-miR-196b-5p, hsa-miR-423-3p, hsa-miR-34c-5p, hsa-miR-429, hsa-miR-199a-3p, hsa-miR-204-5p, hsa-miR-181b-5p, hsa-miR-562, hsa-miR-34b-3p, hsa-miR-181c-5p
